Organism: Rattus norvegicus
Source: Gene Ontology annotations
Aspect: biological process
Evidence codes: ISO sequence orthology

Genes annotated directly (1):
- Atoh1 (atonal bHLH transcription factor 1): acts upstream of or within, ISO

GO term: auditory receptor cell fate specification
The process in which a cell becomes capable of differentiating autonomously into an auditory hair cell in an environment that is neutral with respect to the developmental pathway; upon specification, the cell fate can be reversed.
Identifier: GO:0042667
Synonyms: auditory hair cell fate specification
Parent terms: is a neuron fate specification; part of auditory receptor cell fate commitment
